WAY-242738
Homo sapiens, Probes & Drugs

Targets (4):
- HSD17B10 (hydroxysteroid 17-beta dehydrogenase 10): biochemical pActivity 4.5
- MAPT (microtubule associated protein tau): biochemical pActivity 5.2
- HPGD (15-hydroxyprostaglandin dehydrogenase): biochemical pActivity 4.6
- ALDH1A1 (aldehyde dehydrogenase 1 family member A1): biochemical pActivity 4.45
